# MP:0003976 decreased circulating VLDL triglyceride level

Organism: Mus musculus
Source: Enrichr library MGI Mammalian Phenotype 2017
Set type: genes associated with a phenotype

Genes (10):
- Agrp (agouti related neuropeptide)
- Apoa4 (apolipoprotein A-IV)
- Apoe (apolipoprotein E)
- Bmal1 (basic helix-loop-helix ARNT like 1)
- Ces1g (carboxylesterase 1G)
- Foxo1 (forkhead box O1)
- Hif1an (hypoxia-inducible factor 1, alpha subunit inhibitor)
- Mia2 (MIA SH3 domain ER export factor 2)
- Sik3 (SIK family kinase 3)
- Sirt7 (sirtuin 7)
